# ankyloglossia

Organism: Rattus norvegicus
Source: Rat Genome Database disease ontology annotations
Evidence codes: ISO sequence orthology; ISS sequence or structural similarity

A tongue disease characterized by an unusually short, thick lingual frenulum, a membrane connecting the underside of the tongue to the floor of the mouth.

Genes annotated directly (9):
- Col3a1 (collagen type III alpha 1 chain): ISO from ClinVar PMID:25741868
- Crebbp (CREB binding lysine acetyltransferase): ISO from ClinVar PMID:25741868
- Lgr5 (leucine rich repeat containing G protein coupled receptor 5): ISS from MouseDO
- Med12 (mediator complex subunit 12): ISO from ClinVar PMID:25741868
- Myh9 (myosin, heavy chain 9): ISO from ClinVar PMID:25741868
- Obsl1 (obscurin like cytoskeletal adaptor 1): ISO from ClinVar PMID:25741868
- Phactr1 (phosphatase and actin regulator 1): ISO from ClinVar PMID:25741868
- Smpd4 (sphingomyelin phosphodiesterase 4): ISO from ClinVar PMID:25741868
- Tmem161b (transmembrane protein 161B): ISO from ClinVar PMID:36669111

Genes annotated directly: ISO from ClinVar (7):
- Brpf1 (bromodomain and PHD finger containing, 1)
- Ddx3x (DEAD-box helicase 3, X-linked)
- Las1l (LAS1-like, ribosome biogenesis factor)
- Setd5 (SET domain containing 5)
- Snrnp200 (small nuclear ribonucleoprotein U5 subunit 200)
- Sptan1 (spectrin, alpha, non-erythrocytic 1)
- Trio (trio Rho guanine nucleotide exchange factor)

Identifier: DOID:0060604
Synonyms: Ankyloglossias; partial ankyloglossia; partial ankyloglossias; tongue tie; tongue ties
Parent terms: is a tongue disease
